Organism: Homo sapiens
Source: GenCC gene-disease validity submissions

Genes (2):
- EP400 (E1A binding protein p400): strong (autosomal recessive, PanelApp Australia) PMID:39708813
- NBEA (neurobeachin): strong (autosomal dominant, Labcorp Genetics (formerly Invitae)) PMID:28554332 PMID:30269351; strong (autosomal dominant, G2P) PMID:30269351; strong (autosomal dominant, PanelApp Australia) PMID:3377648 PMID:11450821

Disease: neurodevelopmental disorder with or without early-onset generalized epilepsy
Identifier: MONDO:0030930
